Burkholderia vietnamiensis G4: curated Gene Ontology annotations
Source: UniProt-GOA
Evidence codes: ISS sequence or structural similarity

arylformamidase activity (molecular function, GO:0004061)
- kynB (Kynurenine formamidase): enables, ISS

glycerol kinase activity (molecular function, GO:0004370)
- glpK (Glycerol kinase): enables, ISS

transaldolase activity (molecular function, GO:0004801)
- tal (Transaldolase): enables, ISS

L-tryptophan catabolic process (biological process, GO:0006569)
- kynB: involved in, ISS

glycerol metabolic process (biological process, GO:0006071)
- glpK: involved in, ISS
